Organism: Gallus gallus
Source: Gene Ontology annotations
Aspect: molecular function
Evidence codes: IEA electronic annotation

Genes annotated directly (2):
- CD36 (CD36 molecule): enables, IEA
- SLC5A8 (solute carrier family 5 member 8): enables, IEA

GO term: short-chain fatty acid transmembrane transporter activity
Enables the transfer of short-chain fatty acids from one side of a membrane to the other. A short-chain fatty acid has an aliphatic tail containing fewer than 6 carbons.
Identifier: GO:0015636
Parent terms: is a fatty acid transmembrane transporter activity
Child terms with annotated genes: propionate transmembrane transporter activity (1)
